neurotrophic
Homo sapiens, Harmonizome dataset GeneRIF Biological Term Annotations

Set type: biological term
Association: gene-biological term associations from literature-supported statements describing functions of genes
Measurement: association by literature curation

Genes (77):
- TH (tyrosine hydroxylase)
- OPRM1 (opioid receptor mu 1)
- AKT1 (AKT serine/threonine kinase 1)
- HTT (huntingtin)
- IGF2 (insulin like growth factor 2)
- BACE1 (beta-secretase 1)
- SNCAIP (synuclein alpha interacting protein)
- TNF (tumor necrosis factor)
- BDNF (brain derived neurotrophic factor)
- FOXO3 (forkhead box O3)
- FGF2 (fibroblast growth factor 2)
- DPYSL2 (dihydropyrimidinase like 2)
- NTRK2 (neurotrophic receptor tyrosine kinase 2)
- MMP13 (matrix metallopeptidase 13)
- BCL2 (BCL2 apoptosis regulator)
- CNTF (ciliary neurotrophic factor)
- GRIA2 (glutamate ionotropic receptor AMPA type subunit 2)
- SLC6A4 (solute carrier family 6 member 4)
- IL6ST (interleukin 6 cytokine family signal transducer)
- ERVW-1 (endogenous retrovirus group W member 1, envelope)
- SOD2 (superoxide dismutase 2)
- NRG1 (neuregulin 1)
- NTF3 (neurotrophin 3)
- IGF1 (insulin like growth factor 1)
- VEGFA (vascular endothelial growth factor A)
- PDE4A (phosphodiesterase 4A)
- SERPINF1 (serpin family F member 1)
- L1CAM (L1 cell adhesion molecule)
- PARK7 (Parkinsonism associated deglycase)
- COMT (catechol-O-methyltransferase)
- IL6 (interleukin 6)
- GRPR (gastrin releasing peptide receptor)
- IFNA1 (interferon alpha 1)
- NGF (nerve growth factor)
- FRS3 (fibroblast growth factor receptor substrate 3)
- CDNF (cerebral dopamine neurotrophic factor)
- CST3 (cystatin C)
- NRP1 (neuropilin 1)
- GPR143 (G protein-coupled receptor 143)
- APP (amyloid beta precursor protein)
- S100B (S100 calcium binding protein B)
- GDNF (glial cell derived neurotrophic factor)
- APLP2 (amyloid beta precursor like protein 2)
- NTF4 (neurotrophin 4)
- ENO2 (enolase 2)
- PLAT (plasminogen activator, tissue type)
- EGF (epidermal growth factor)
- SORT1 (sortilin 1)
- SNTG1 (syntrophin gamma 1)
- NTRK1 (neurotrophic receptor tyrosine kinase 1)
- CREB1 (cAMP responsive element binding protein 1)
- PYY (peptide YY)
- PSAP (prosaposin)
- RET (ret proto-oncogene)
- MANF (mesencephalic astrocyte derived neurotrophic factor)
- NFKB1 (nuclear factor kappa B subunit 1)
- GSK3B (glycogen synthase kinase 3 beta)
- NTRK3 (neurotrophic receptor tyrosine kinase 3)
- PTN (pleiotrophin)
- CNTFR (ciliary neurotrophic factor receptor)
- ADORA2A (adenosine A2a receptor)
- LIFR (LIF receptor subunit alpha)
- HK2 (hexokinase 2)
- FRS2 (fibroblast growth factor receptor substrate 2)
- FKBP5 (FKBP prolyl isomerase 5)
- SDC3 (syndecan 3)
- ADRA2C (adrenoceptor alpha 2C)
- CLCF1 (cardiotrophin like cytokine factor 1)
- EPO (erythropoietin)
- LAMTOR3 (late endosomal/lysosomal adaptor, MAPK and MTOR activator 3)
- NDP (norrin cystine knot growth factor NDP)
- NSF (N-ethylmaleimide sensitive factor, vesicle fusing ATPase)
- CARF (calcium responsive transcription factor)
- NGFR (nerve growth factor receptor)
- SLC6A3 (solute carrier family 6 member 3)
- CDKN1A (cyclin dependent kinase inhibitor 1A)
- LIF (LIF interleukin 6 family cytokine)
